Organism: Homo sapiens
Source: SMPDB, Enrichment Map gene sets

Genes (47):
SCN5A, SNTB1, CACNB1, KCNJ5, SNTA1, HCN4, KCNJ8, KCNJ4, CACNA2D2, ATP1B4, ABCC8, KCNA5, KCND3, SNTB2, CACNA1H, CACNA1G, KCNE2, ATP1B1, ATP1A1, KCNQ1, ATP1B2, ADRB1, ATP1A3, FXYD2, PRKACA,
PLN, KCNJ2, ATP1A4, KCNK1, KCNIP2, KCNH2, KCNJ3, KCNE1, ATP2A2, SLC8A1, ALG10B, KCNJ11, TPM2, ABCC9, ATP1A2, CHRM2, PRKAR1A, CACNA1C, TPM1, ATP1B3, RYR2, DLG1

Pathway: Betaxolol Action Pathway
Identifier: SMP0000299
